Organism: Homo sapiens
Source: miEAA, GO Annotations indirect mature

microRNAs (15):
- hsa-miR-3678-3p
- hsa-miR-6516-5p
- hsa-miR-190a-5p
- hsa-miR-6835-3p
- hsa-miR-557
- hsa-miR-507
- hsa-miR-2467-3p
- hsa-miR-450b-5p
- hsa-miR-548p
- hsa-miR-1273h-3p
- hsa-miR-95-5p
- hsa-miR-129-5p
- hsa-miR-3680-3p
- hsa-miR-3613-3p
- hsa-miR-4422

microRNA set: caudate nucleus development (GO:0021757)
